Organism: Mus musculus
Source: miEAA, NPInter mature

microRNAs (4):
mmu-miR-1191a mmu-miR-509-3p mmu-miR-770-3p mmu-miR-200c-3p

microRNA set: Rps3
